DGIdb Drug Targets 2026
Organism: Homo sapiens
Source: Harmonizome
Sets of proteins targeted by drugs by data aggregation

## CLOFOCTOL
Genes: USP2, ATXN2, IDH1, TP53, GMNN, CYP3A4

## POTASSIUM CHLORIDE
A metal chloride salt with a K(+) counterion. (Chemical Entities of Biological Interest Ontology, CHEBI_32588)
Genes: SLC12A1, G6PD

## APG-1252-M1
Genes: BCL2L1, BCL2

## MRS1097
Genes: ADORA3

## BETAMETHASONE VALERATE
A steroid ester that is betamethasone in which the hydroxy group at the 17alpha position has been converted to the corresponding pentanoate ester. (Chemical Entities of Biological Interest Ontology, CHEBI_31277)
Genes: NR3C1, AR

## BERBERRUBINE
Genes: ABCC8, KCNJ11, RAPGEF4, WRN

## NDD-825
Genes: ADRB1

## ESCULIN
Genes: HSD17B10, AR

## MSX-2
Genes: ADORA2B, ADORA1, ADORA3, ADORA2A

## MEPLAZUMAB
Genes: BSG

## RO 40-6055
Genes: RARB, RARG, RARA, VDR, NFE2L2, AR

## MOXONIDINE
Genes: NISCH, ADRA2A, ADRA2B, ADRA2C

## PRX-03140
Genes: HTR4

## INTERFERON BETA
Genes: IFNAR2, IFNAR1

## NORDEFRIN
Genes: RECQL, APEX1, POLK, KDM4E, MAPT

## BAY-850
Genes: ATAD2

## ABT-737
Genes: BCL2L1, BCL2L2, FGFR2, PTEN, BCL2, PIK3CA

## PENCONAZOLE
A racemate comprising equal amounts of (R)- and (S)-penconazole. A fungicide used to control powdery mildew, scab and other pathogenic Ascomycetes, Basidiomycetes and Deuteromycetes. (Chemical Entities of Biological Interest Ontology, CHEBI_81970)
Genes: AR

## OXENDOLONE
Genes: NFE2L2, AR

## PBF-509
Genes: ADORA2A

## PARICALCITOL
Genes: BGLAP, VDR

## ANI9
Genes: ANO1

## L 755507
Genes: GBA1, ADRB3, ALOX15, MAPT, CYP3A4

## AM-6494
Genes: BACE2, BACE1

## DITHIODIMORPHOLINE
Genes: AR

## GSK329
Genes: TNNI3K, BRAF

## BENZYLACETONE
Genes: ALDH1A1

## PCMBS
Genes: AQP1, P2RY12

## SELODENOSON
Genes: ADORA1

## ISOETHARINE
Genes: ADRB1, ADRB2, VDR, EHMT2

